Set: TG(18:0/20:3n6/20:5(5Z,8Z,11Z,14Z,17Z))
Species: Homo sapiens
Database: Harmonizome dataset HMDB Metabolites of Enzymes
Link: http://www.hmdb.ca/metabolites/HMDB45177
Set type: metabolite
Association: protein-metabolite associations by manual literature curation
Measurement: association by literature curation

Genes (34):
- APOA1 (apolipoprotein A1)
- APOB (apolipoprotein B)
- APOE (apolipoprotein E)
- LIPE (lipase E, hormone sensitive type)
- SLC27A1 (solute carrier family 27 member 1)
- CETP (cholesteryl ester transfer protein)
- PNLIPRP1 (pancreatic lipase related protein 1)
- LIPA (lipase A, lysosomal acid type)
- CEL (carboxyl ester lipase)
- CD36 (CD36 molecule (CD36 blood group))
- PNLIP (pancreatic lipase)
- LIPC (lipase C, hepatic type)
- PNPLA3 (patatin like domain 3, 1-acylglycerol-3-phosphate O-acyltransferase)
- CPT1B (carnitine palmitoyltransferase 1B)
- MOGAT1 (monoacylglycerol O-acyltransferase 1)
- MTTP (microsomal triglyceride transfer protein)
- PLB1 (phospholipase B1)
- LIPG (lipase G, endothelial type)
- LIPF (lipase F, gastric type)
- CES1 (carboxylesterase 1)
- CPT1A (carnitine palmitoyltransferase 1A)
- MOGAT3 (monoacylglycerol O-acyltransferase 3)
- P4HB (prolyl 4-hydroxylase subunit beta)
- MOGAT2 (monoacylglycerol O-acyltransferase 2)
- PNLIPRP2 (pancreatic lipase related protein 2 (gene/pseudogene))
- DGAT1 (diacylglycerol O-acyltransferase 1)
- LPL (lipoprotein lipase)
- DGAT2 (diacylglycerol O-acyltransferase 2)
- APOA4 (apolipoprotein A4)
- PNPLA4 (patatin like domain 4, phospholipase and triacylglycerol lipase)
- MGLL (monoglyceride lipase)
- APOA5 (apolipoprotein A5)
- CPT2 (carnitine palmitoyltransferase 2)
- APOC3 (apolipoprotein C3)
